Vibrio sp.: curated Gene Ontology annotations
Source: UniProt-GOA
Evidence codes: EXP inferred from experiment; IDA direct assay; ISS sequence or structural similarity

polysaccharide binding (molecular function, GO:0030247)
- txyA (Beta-1,3-xylanase TXYA): enables, ISS
- xyl4 (Beta-1,3-xylanase XYL4): enables, IDA PMID:19605459

xylan 1,3-beta-xylosidase activity (molecular function, GO:0033914)
- xloA (Xylan 1,3-beta-xylosidase): enables, IDA PMID:17993567
- txyA: enables, IDA PMID:10742274

xylan endo-1,3-beta-xylosidase activity (molecular function, GO:0033905)
- txyA: enables, EXP PMID:10635569; enables, EXP PMID:10742274
- xyl4: enables, IDA PMID:15743273

carbohydrate metabolic process (biological process, GO:0005975)
- xloA: involved in, IDA PMID:17993567

xylan catabolic process (biological process, GO:0045493)
- txyA: involved in, IDA PMID:10742274
- xyl4: involved in, IDA PMID:15743273
